# phagocytic vesicle membrane

Organism: Homo sapiens
Source: Harmonizome dataset GO Cellular Component Annotations 2023
Set type: cellular component
Association: gene-cellular component associations from curated gene annotations
Measurement: association by literature curation

The lipid bilayer surrounding a phagocytic vesicle. (Gene Ontology, GO_0030670)

Genes (46):
ANXA3, APLP2, ATG12, ATG5, ATP6V0A1, ATP6V0A2, ATP6V0A4, ATP6V0B, ATP6V0C, ATP6V0D1, ATP6V0D2, ATP6V0E1, ATP6V0E2, ATP7A, B2M, CALR, CLEC4E, CYBA, CYBB, DMBT1, HFE, HLA-A, HLA-B, HLA-C, HLA-E,
HLA-F, HLA-G, HVCN1, PIK3C3, PIK3R4, PIKFYVE, PIP4P1, PIP4P2, RAB31, RAB7A, RAC2, SEC22B, SLC11A1, SNAP23, STX4, TAP1, TAP2, TAPBP, TCIRG1, VAMP3, VAMP8

Link: http://amigo.geneontology.org/amigo/term/GO:0030670
